hepatocellular clear cell carcinoma
Caenorhabditis elegans, Alliance of Genome Resources disease annotations

Identifier: DOID:5016
Synonyms: clear cell carcinoma of the liver cells; hepatocellular carcinoma, clear cell type
Parent terms: is a hepatocellular carcinoma
Evidence codes: IEA electronic annotation

Associated genes (3):
- idh-1 (Isocitrate dehydrogenase): implicated via orthology, IEA based on IDH1 (Hsa)
- idh-2 (Isocitrate dehydrogenase): implicated via orthology, IEA based on IDH2 (Hsa)
- trt-1 (Telomerase reverse transcriptase): marker via orthology, IEA based on TERT (Hsa)
